# PD227419

Organism: Homo sapiens
Source: Probes & Drugs

Targets (12):
- ALDH1A1 (aldehyde dehydrogenase 1 family member A1): biochemical pActivity 4.4
- KMT2A (lysine methyltransferase 2A): biochemical pActivity 4.7
- KDM4E (lysine demethylase 4E): biochemical pActivity 4.45
- CYP2C19 (cytochrome P450 family 2 subfamily C member 19): biochemical pActivity 4.85
- CYP2C9 (cytochrome P450 family 2 subfamily C member 9): biochemical pActivity 5.35
- CYP2D6 (cytochrome P450 family 2 subfamily D member 6 (gene/pseudogene)): biochemical pActivity 4.9
- MAPT (microtubule associated protein tau): biochemical pActivity 5.0
- HPGD (15-hydroxyprostaglandin dehydrogenase): biochemical pActivity 5.05
- CYP1A2 (cytochrome P450 family 1 subfamily A member 2): biochemical pActivity 5.35
- RORC (RAR related orphan receptor C): biochemical pActivity 4.45
- CYP3A4 (cytochrome P450 family 3 subfamily A member 4): biochemical pActivity 5.1
- MEN1 (menin 1): biochemical pActivity 4.7
